Organism: Arabidopsis thaliana
Source: AGRIS AtRegNet (part 1 of 2)

DAP-seq targets, PMID 27203113 (4053):
3BETAHSD/D1, 4CL2, 4CL5, A/N-InvB, A7, AACT1, AAE1, AAE12, AAE17, AAE5, AAE7, AAO3, AAP3, AAP5, AAP6, AAPT2, AAT1, ABA1, ABA2, ABA3, ABC4, ABCA6, ABCA8, ABCB1, ABCB14,
ABCB17, ABCB2, ABCB6, ABCB7, ABCC14, ABCC2, ABCC5, ABCC6, ABCC8, ABCE2, ABCE3, ABCF1, ABCG13, ABCG19, ABCG22, ABCG23, ABCG35, ABCG38, ABCG4, ABCG40, ABCG42, ABCG8, ABCI14, ABCI16, ABI4,
ABO3, ABR1, ABS2, ACBP2, ACC2, ACD6, ACHT2, ACS6, ACS7, ACS8, ACT12, ACT9, ACX1, ADAP, ADC2, ADG1, ADPG1, ADR1-L2, ADS1, ADT4, AFB2, AGAL2, AGD1, AGD2, AGD4,
AGF1, AGF2, AGK2, AGL104, AGL23, AGL30, AGL31, AGL39, AGL41, AGL56, AGL6, AGL72, AGL82, AGL83, AGL86, AGL91, AGL99, AGO3, AGO7, AGP20, AGP23, AGP24, AGP27, AGP3, AGP41,
AGT, AGY1, AIG1, AIG2L, AIL7, AIRP2, AK3, AKN2, AKR4C8, ALD1, ALDH10A9, ALDH11A3, ALDH2B7, ALDH2C4, ALDH3H1, ALN, ALPHA DOX2, AME3, AMT1;1, AMT1;2, AMY1, AMY2, ANAC087, ANNAT1, ANNAT4,
ANT1, AO4, AOX1A, AOX1D, AP4.3A, APA1, APC1, APC11, APG12B, APK2A, APO1, APP1, APRR2, APS1, APS2, APS4, APT3, APT4, APX3, APY1, AR781, ARA7, ARF17, ARF6, ARI10,
ARI12, ARI5, ARI9, ARIA, ARL2, ARO4, ARP1, arpc2b, ARR4, AS2, ASA1, ASD2, ASE3, ASG3, ASHH3, ASL9, ASML2, ASP3, ASPGB1, ASY3, AT-HSFA5, AT1G01305, AT1G01453, AT1G01830, AT1G02080,
AT1G02391, AT1G02540, AT1G02570, AT1G02770, AT1G03050, AT1G03390, AT1G03670, AT1G03700, AT1G03960, AT1G04150, AT1G04230, AT1G04360, AT1G04425, AT1G04680, AT1G04780, AT1G04970, AT1G05020, AT1G05070, AT1G05280, AT1G05340, AT1G05660, AT1G05675, AT1G06120, AT1G06148, AT1G06240,
AT1G06760, AT1G06923, AT1G06925, AT1G06990, AT1G07040, AT1G07120, AT1G07470, AT1G07560, AT1G07615, AT1G07728, AT1G07850, AT1G08040, AT1G08125, AT1G08230, AT1G08280, AT1G08610, AT1G08800, AT1G08890, AT1G09176, AT1G09390, AT1G09400, AT1G09410, AT1G09575, AT1G10180, AT1G10340,
AT1G10400, AT1G10410, AT1G10417, AT1G10490, AT1G10640, AT1G10730, AT1G10740, AT1G11070, AT1G11170, AT1G11440, AT1G11500, AT1G11572, AT1G11660, AT1G11770, AT1G11850, AT1G11860, AT1G11960, AT1G12010, AT1G12050, AT1G12380, AT1G12423, AT1G12510, AT1G12663, AT1G12960, AT1G13130,
AT1G13310, AT1G13410, AT1G13605, AT1G13680, AT1G14130, AT1G14240, AT1G14460, AT1G14480, AT1G14490, AT1G14550, AT1G14686, AT1G14730, AT1G14890, AT1G14950, AT1G15010, AT1G15240, AT1G15385, AT1G15450, AT1G15560, AT1G15630, AT1G15670, AT1G15860, AT1G15900, AT1G16025, AT1G16510,
AT1G16520, AT1G16560, AT1G16790, AT1G16950, AT1G17130, AT1G17340, AT1G17345, AT1G17410, AT1G17510, AT1G17744, AT1G17780, AT1G17940, AT1G18090, AT1G18360, AT1G18390, AT1G18550, AT1G18830, AT1G19010, AT1G19200, AT1G19230, AT1G19320, AT1G19330, AT1G19540, AT1G19660, AT1G19715,
AT1G19880, AT1G20120, AT1G20132, AT1G20310, AT1G20430, AT1G20460, AT1G20520, AT1G20920, AT1G20967, AT1G20970, AT1G21000, AT1G21010, AT1G21020, AT1G21140, AT1G21150, AT1G21220, AT1G21350, AT1G21400, AT1G21520, AT1G21580, AT1G21630, AT1G21810, AT1G21975, AT1G22040, AT1G22060,
AT1G22065, AT1G22067, AT1G22120, AT1G22190, AT1G22460, AT1G22600, AT1G22610, AT1G22660, AT1G22870, AT1G23030, AT1G23040, AT1G23149, AT1G23150, AT1G23200, AT1G23201, AT1G23230, AT1G23270, AT1G23340, AT1G23465, AT1G23560, AT1G23640, AT1G23810, AT1G23910, AT1G24010, AT1G24200,
AT1G24212, AT1G24430, AT1G25230, AT1G25300, AT1G25370, AT1G25400, AT1G25530, AT1G25550, AT1G26100, AT1G26140, AT1G26250, AT1G26380, AT1G26390, AT1G26400, AT1G26410, AT1G26450, AT1G26558, AT1G26590, AT1G26610, AT1G26640, AT1G26773, AT1G26790, AT1G26800, AT1G26890, AT1G26916,
AT1G26921, AT1G26950, AT1G26970, AT1G26976, AT1G27000, AT1G27050, AT1G27170, AT1G27285, AT1G27461, AT1G27710, AT1G27921, AT1G27930, AT1G28000, AT1G28020, AT1G28040, AT1G28140, AT1G28260, AT1G28280, AT1G28304, AT1G28310, AT1G28390, AT1G28410, AT1G28580, AT1G28610, AT1G28660,
AT1G28695, AT1G28700, AT1G29020, AT1G29025, AT1G29060, AT1G29080, AT1G29090, AT1G29110, AT1G29195, AT1G29240, AT1G29320, AT1G29420, AT1G29560, AT1G29600, AT1G29640, AT1G29650, AT1G29660, AT1G29730, AT1G29760, AT1G29810, AT1G29960, AT1G30016, AT1G30090, AT1G30200, AT1G30250,
AT1G30282, AT1G30340, AT1G30540, AT1G30700, AT1G30710, AT1G30750, AT1G30780, AT1G30820, AT1G30910, AT1G30921, AT1G30925, AT1G30930, AT1G31000, AT1G31090, AT1G31130, AT1G31380, AT1G31390, AT1G31400, AT1G31430, AT1G31450, AT1G31540, AT1G31550, AT1G31720, AT1G31772, AT1G31780,
AT1G31850, AT1G31950, AT1G31960, AT1G32250, AT1G32415, AT1G32740, AT1G33020, AT1G33440, AT1G33612, AT1G33700, AT1G34020, AT1G34042, AT1G34046, AT1G34060, AT1G34100, AT1G34110, AT1G34250, AT1G34520, AT1G34530, AT1G34545, AT1G35143, AT1G35180, AT1G35420, AT1G35435, AT1G35490,
AT1G35560, AT1G35630, AT1G35900, AT1G36210, AT1G36500, AT1G36925, AT1G42470, AT1G42924, AT1G42980, AT1G43030, AT1G43610, AT1G43666, AT1G43883, AT1G43886, AT1G43910, AT1G44120, AT1G44707, AT1G44830, AT1G44835, AT1G44970, AT1G45063, AT1G45229, AT1G45904, AT1G46336, AT1G46554,
AT1G46840, AT1G47410, AT1G47495, AT1G47530, AT1G47570, AT1G47610, AT1G47705, AT1G47730, AT1G47770, AT1G47790, AT1G48060, AT1G48070, AT1G48080, AT1G48090, AT1G48230, AT1G48280, AT1G48598, AT1G48820, AT1G48870, AT1G49000, AT1G49032, AT1G49100, AT1G49310, AT1G49470, AT1G49500,
AT1G49560, AT1G49580, AT1G49740, AT1G49800, AT1G49840, AT1G49920, AT1G49975, AT1G50020, AT1G50050, AT1G50120, AT1G50330, AT1G50450, AT1G50590, AT1G50603, AT1G50750, AT1G50870, AT1G51000, AT1G51020, AT1G51030, AT1G51035, AT1G51210, AT1G51355, AT1G51790, AT1G51802, AT1G51860,
AT1G51870, AT1G51890, AT1G52130, AT1G52210, AT1G52370, AT1G52540, AT1G52560, AT1G52700, AT1G52780, AT1G52820, AT1G52855, AT1G52860, AT1G53039, AT1G53110, AT1G53163, AT1G53370, AT1G53560, AT1G53815, AT1G53820, AT1G54290, AT1G54460, AT1G54575, AT1G54600, AT1G54890, AT1G55030,
AT1G55045, AT1G55100, AT1G55210, AT1G55220, AT1G55240, AT1G55280, AT1G55430, AT1G55680, AT1G55690, AT1G55700, AT1G55760, AT1G55770, AT1G55800, AT1G55840, AT1G55880, AT1G56020, AT1G56120, AT1G56270, AT1G56300, AT1G56400, AT1G56490, AT1G56630, AT1G56690, AT1G56710, AT1G57650,
AT1G57660, AT1G57730, AT1G57790, AT1G57810, AT1G57860, AT1G58010, AT1G58040, AT1G58055, AT1G58248, AT1G59453, AT1G59722, AT1G59740, AT1G60160, AT1G60370, AT1G60460, AT1G60520, AT1G60630, AT1G60783, AT1G60890, AT1G61200, AT1G61270, AT1G61400, AT1G61420, AT1G61430, AT1G61440,
AT1G61460, AT1G61610, AT1G61660, AT1G61667, AT1G61688, AT1G61840, AT1G61890, AT1G61960, AT1G62030, AT1G62070, AT1G62095, AT1G62120, AT1G62181, AT1G62301, AT1G62370, AT1G62410, AT1G62480, AT1G62520, AT1G62530, AT1G62550, AT1G62650, AT1G62660, AT1G62766, AT1G62820, AT1G62870,
AT1G62890, AT1G62981, AT1G63010, AT1G63060, AT1G63530, AT1G63640, AT1G63810, AT1G63835, AT1G63950, AT1G64065, AT1G64140, AT1G64142, AT1G64260, AT1G64380, AT1G64530, AT1G64800, AT1G64830, AT1G65050, AT1G65130, AT1G65170, AT1G65190, AT1G65550, AT1G65560, AT1G65720, AT1G65760,
AT1G65830, AT1G65875, AT1G65920, AT1G65950, AT1G66090, AT1G66130, AT1G66190, AT1G66235, AT1G66450, AT1G66480, AT1G66553, AT1G66620, AT1G66710, AT1G66810, AT1G66820, AT1G66900, AT1G67130, AT1G67240, AT1G67328, AT1G67340, AT1G67530, AT1G67780, AT1G67855, AT1G67865, AT1G67910,
AT1G68238, AT1G68240, AT1G68330, AT1G68350, AT1G68360, AT1G68410, AT1G68440, AT1G68552, AT1G68570, AT1G68680, AT1G68920, AT1G69030, AT1G69420, AT1G69460, AT1G69480, AT1G69730, AT1G69760, AT1G69860, AT1G69890, AT1G69990, AT1G70030, AT1G70080, AT1G70200, AT1G70380, AT1G70680,
AT1G70780, AT1G70782, AT1G70820, AT1G70880, AT1G70970, AT1G71015, AT1G71070, AT1G71150, AT1G71240, AT1G71370, AT1G71460, AT1G71480, AT1G71710, AT1G71870, AT1G71970, AT1G72060, AT1G72100, AT1G72270, AT1G72290, AT1G72460, AT1G72500, AT1G72510, AT1G72590, AT1G72700, AT1G72780,
AT1G72800, AT1G73390, AT1G73490, AT1G73600, AT1G73602, AT1G73750, AT1G73760, AT1G73875, AT1G73950, AT1G73980, AT1G74010, AT1G74140, AT1G74290, AT1G74360, AT1G74490, AT1G74530, AT1G74680, AT1G75050, AT1G75090, AT1G75460, AT1G75580, AT1G75590, AT1G75600, AT1G75710, AT1G75760,
AT1G75800, AT1G75870, AT1G76010, AT1G76210, AT1G76230, AT1G76240, AT1G76250, AT1G76290, AT1G76460, AT1G76520, AT1G76580, AT1G76590, AT1G76600, AT1G76800, AT1G76880, AT1G76940, AT1G77145, AT1G77160, AT1G77730, AT1G77750, AT1G77770, AT1G77910, AT1G78030, AT1G78060, AT1G78140,
AT1G78400, AT1G78520, AT1G78810, AT1G78820, AT1G78850, AT1G79010, AT1G79120, AT1G79470, AT1G79970, AT1G79990, AT1G80120, AT1G80130, AT1G80150, AT1G80580, AT1G80831, AT1G80910, AT1G80960, AT2G01010, AT2G01023, AT2G01580, AT2G01610, AT2G01820, AT2G01840, AT2G01990, AT2G02370,
AT2G02400, AT2G03240, AT2G03250, AT2G03270, AT2G03300, AT2G03380, AT2G03410, AT2G03550, AT2G03740, AT2G03750, AT2G03850, AT2G03955, AT2G03990, AT2G04047, AT2G04050, AT2G04110, AT2G04290, AT2G04480, AT2G04540, AT2G04580, AT2G04590, AT2G04675, AT2G05060, AT2G05500, AT2G05590,
AT2G05600, AT2G05640, AT2G05720, AT2G05812, AT2G06060, AT2G07070, AT2G07170, AT2G07360, AT2G07687, AT2G07811, AT2G08986, AT2G10460, AT2G11320, AT2G11983, AT2G12320, AT2G12408, AT2G12461, AT2G12475, AT2G12646, AT2G13128, AT2G13460, AT2G13975, AT2G14070, AT2G14290, AT2G14460,
AT2G14500, AT2G14550, AT2G14840, AT2G14843, AT2G14846, AT2G14860, AT2G14980, AT2G15240, AT2G15270, AT2G15325, AT2G15830, AT2G15900, AT2G15910, AT2G16200, AT2G16210, AT2G16310, AT2G16505, AT2G16520, AT2G16530, AT2G16560, AT2G16592, AT2G16670, AT2G16710, AT2G16730, AT2G16990,
AT2G17010, AT2G17050, AT2G17320, AT2G17680, AT2G17760, AT2G18330, AT2G18340, AT2G18370, AT2G18420, AT2G18540, AT2G18560, AT2G18590, AT2G18860, AT2G18980, AT2G19060, AT2G19400, AT2G19410, AT2G19460, AT2G19880, AT2G19890, AT2G19910, AT2G20030, AT2G20050, AT2G20350, AT2G20670,
AT2G20970, AT2G21230, AT2G21560, AT2G21570, AT2G22150, AT2G22420, AT2G22620, AT2G22650, AT2G22720, AT2G22760, AT2G22795, AT2G22807, AT2G22890, AT2G22930, AT2G22942, AT2G23148, AT2G23230, AT2G23321, AT2G23360, AT2G23450, AT2G23755, AT2G23790, AT2G23860, AT2G23880, AT2G24160,
AT2G24165, AT2G24240, AT2G24320, AT2G24350, AT2G24550, AT2G24592, AT2G24750, AT2G25210, AT2G25450, AT2G25605, AT2G25650, AT2G25737, AT2G25740, AT2G25780, AT2G25910, AT2G25950, AT2G26030, AT2G26240, AT2G26355, AT2G26450, AT2G26490, AT2G26680, AT2G26695, AT2G26720, AT2G26750,
AT2G26790, AT2G26800, AT2G27090, AT2G27130, AT2G27290, AT2G27310, AT2G27389, AT2G27420, AT2G27630, AT2G27670, AT2G27720, AT2G27770, AT2G27830, AT2G27950, AT2G28085, AT2G28130, AT2G28390, AT2G28400, AT2G28480, AT2G28490, AT2G28507, AT2G28590, AT2G28620, AT2G28660, AT2G28671,
AT2G28680, AT2G28770, AT2G28780, AT2G29010, AT2G29070, AT2G29180, AT2G29320, AT2G29340, AT2G29370, AT2G29430, AT2G29670, AT2G29860, AT2G29930, AT2G29970, AT2G29995, AT2G30100, AT2G30220, AT2G30300, AT2G30450, AT2G30560, AT2G30670, AT2G30830, AT2G30925, AT2G31050, AT2G31210,
AT2G31271, AT2G31370, AT2G31390, AT2G31490, AT2G31981, AT2G31990, AT2G32050, AT2G32140, AT2G32235, AT2G32280, AT2G32415, AT2G32430, AT2G33000, AT2G33160, AT2G33180, AT2G33255, AT2G33320, AT2G33350, AT2G33360, AT2G33370, AT2G33890, AT2G34000, AT2G34110, AT2G34170, AT2G34240,
AT2G34270, AT2G34290, AT2G34315, AT2G34320, AT2G34340, AT2G34350, AT2G34360, AT2G34480, AT2G34590, AT2G34655, AT2G34700, AT2G34740, AT2G34820, AT2G34890, AT2G35260, AT2G35380, AT2G35470, AT2G35480, AT2G35612, AT2G35730, AT2G35743, AT2G35880, AT2G35945, AT2G36030, AT2G36180,
AT2G36200, AT2G36240, AT2G36350, AT2G36430, AT2G36540, AT2G36730, AT2G36770, AT2G36835, AT2G36895, AT2G36916, AT2G36940, AT2G36950, AT2G37020, AT2G37100, AT2G37150, AT2G37160, AT2G37370, AT2G37435, AT2G37585, AT2G37600, AT2G37610, AT2G37670, AT2G37750, AT2G37820, AT2G37830,
AT2G37870, AT2G37910, AT2G37990, AT2G38010, AT2G38180, AT2G38370, AT2G38410, AT2G38570, AT2G38590, AT2G38995, AT2G39020, AT2G39320, AT2G39390, AT2G39518, AT2G39590, AT2G39650, AT2G39850, AT2G39851, AT2G40205, AT2G40230, AT2G40233, AT2G40250, AT2G40350, AT2G40360, AT2G40420,
AT2G40450, AT2G40620, AT2G40640, AT2G40770, AT2G40820, AT2G41160, AT2G41170, AT2G41225, AT2G41231, AT2G41360, AT2G41380, AT2G41480, AT2G41750, AT2G41780, AT2G42140, AT2G42180, AT2G42300, AT2G42350, AT2G42370, AT2G42450, AT2G42490, AT2G42520, AT2G42550, AT2G42760, AT2G42860,
AT2G42900, AT2G42910, AT2G43110, AT2G43140, AT2G43150, AT2G43220, AT2G43235, AT2G43255, AT2G43340, AT2G43490, AT2G43500, AT2G43590, AT2G43610, AT2G43730, AT2G43745, AT2G43880, AT2G43890, AT2G43960, AT2G44020, AT2G44065, AT2G44120, AT2G44130, AT2G44210, AT2G44340, AT2G44670,
AT2G44710, AT2G44820, AT2G44830, AT2G44860, AT2G45220, AT2G45300, AT2G45530, AT2G45810, AT2G46192, AT2G46420, AT2G46520, AT2G46550, AT2G46735, AT2G46780, AT2G46810, AT2G47150, AT2G47200, AT2G47330, AT2G47550, AT2G47740, AT2G47890, AT2G48060, AT3G01190, AT3G01202, AT3G01311,
AT3G01410, AT3G01710, AT3G01870, AT3G02160, AT3G02315, AT3G02320, AT3G02450, AT3G02500, AT3G02910, AT3G03000, AT3G03270, AT3G03290, AT3G03880, AT3G03890, AT3G03930, AT3G04010, AT3G04140, AT3G04150, AT3G04180, AT3G04300, AT3G04330, AT3G04590, AT3G04640, AT3G05060, AT3G05130,
AT3G05155, AT3G05165, AT3G05350, AT3G05400, AT3G05460, AT3G05510, AT3G05545, AT3G05620, AT3G05932, AT3G06130, AT3G06210, AT3G06270, AT3G06280, AT3G06410, AT3G06440, AT3G06530, AT3G06770, AT3G06778, AT3G06780, AT3G06880, AT3G06920, AT3G07150, AT3G07180, AT3G07250, AT3G07270,
AT3G07280, AT3G07500, AT3G07700, AT3G07940, AT3G08030, AT3G08640, AT3G08670, AT3G08762, AT3G08980, AT3G09162, AT3G09480, AT3G09505, AT3G09510, AT3G09540, AT3G09550, AT3G09570, AT3G09830, AT3G09850, AT3G09950, AT3G09990, AT3G10015, AT3G10190, AT3G10240, AT3G10250, AT3G10300,
AT3G10460, AT3G10580, AT3G10585, AT3G10750, AT3G10780, AT3G10815, AT3G11150, AT3G11385, AT3G11500, AT3G11580, AT3G11590, AT3G11600, AT3G12050, AT3G12130, AT3G12180, AT3G12320, AT3G12340, AT3G12440, AT3G12540, AT3G12835, AT3G12981, AT3G13010, AT3G13070, AT3G13130, AT3G13350,
AT3G13430, AT3G13500, AT3G13610, AT3G13670, AT3G13686, AT3G13700, AT3G13940, AT3G14060, AT3G14067, AT3G14120, AT3G14250, AT3G14380, AT3G14452, AT3G14480, AT3G14710, AT3G14750, AT3G14855, AT3G15040, AT3G15130, AT3G15280, AT3G15350, AT3G15357, AT3G15460, AT3G15480, AT3G15518,
AT3G15534, AT3G15770, AT3G15830, AT3G15909, AT3G16070, AT3G16180, AT3G16190, AT3G16432, AT3G16510, AT3G16560, AT3G16565, AT3G16780, AT3G16880, AT3G16900, AT3G17110, AT3G17900, AT3G18282, AT3G18560, AT3G18720, AT3G18860, AT3G19200, AT3G19274, AT3G19370, AT3G19530, AT3G19540,
AT3G19615, AT3G19900, AT3G19920, AT3G19970, AT3G20015, AT3G20030, AT3G20160, AT3G20200, AT3G20220, AT3G20270, AT3G20300, AT3G20640, AT3G20980, AT3G20990, AT3G21040, AT3G21050, AT3G21320, AT3G21338, AT3G21670, AT3G21680, AT3G21710, AT3G21781, AT3G21945, AT3G22070, AT3G22133,
AT3G22150, AT3G22160, AT3G22290, AT3G22345, AT3G22410, AT3G22415, AT3G22440, AT3G22540, AT3G22845, AT3G22910, AT3G22961, AT3G22968, AT3G22970, AT3G23090, AT3G23145, AT3G23245, AT3G23460, AT3G23970, AT3G24230, AT3G24240, AT3G24250, AT3G24460, AT3G24490, AT3G24680, AT3G25190,
AT3G25260, AT3G25290, AT3G25570, AT3G25795, AT3G25805, AT3G26140, AT3G26460, AT3G26539, AT3G26540, AT3G26610, AT3G26612, AT3G26782, AT3G26800, AT3G26920, AT3G27090, AT3G27110, AT3G27200, AT3G27420, AT3G27500, AT3G27540, AT3G27800, AT3G27860, AT3G28270, AT3G28330, AT3G28370,
AT3G28412, AT3G28510, AT3G28580, AT3G28590, AT3G28610, AT3G28923, AT3G29000, AT3G29195, AT3G29330, AT3G29410, AT3G29431, AT3G29577, AT3G29630, AT3G29800, AT3G29820, AT3G30160, AT3G30280, AT3G30520, AT3G30740, AT3G30778, AT3G32040, AT3G32340, AT3G32975, AT3G33055, AT3G33058,
AT3G41761, AT3G41979, AT3G42148, AT3G42150, AT3G42178, AT3G42180, AT3G42434, AT3G42713, AT3G42717, AT3G42835, AT3G43220, AT3G43230, AT3G43250, AT3G43750, AT3G43825, AT3G44005, AT3G44630, AT3G44713, AT3G44765, AT3G44770, AT3G44940, AT3G44950, AT3G45070, AT3G45120, AT3G45220,
AT3G45252, AT3G45530, AT3G45570, AT3G45577, AT3G45638, AT3G45680, AT3G45730, AT3G45760, AT3G45790, AT3G45810, AT3G45965, AT3G46050, AT3G46070, AT3G46080, AT3G46186, AT3G46210, AT3G46260, AT3G46360, AT3G46382, AT3G46420, AT3G46500, AT3G46570, AT3G46600, AT3G46710, AT3G46720,
AT3G46750, AT3G46990, AT3G47050, AT3G47090, AT3G47341, AT3G47342, AT3G47380, AT3G47400, AT3G47530, AT3G47610, AT3G47940, AT3G48180, AT3G48209, AT3G48450, AT3G48550, AT3G48630, AT3G48745, AT3G48760, AT3G48970, AT3G49055, AT3G49070, AT3G49115, AT3G49150, AT3G49220, AT3G49270,
AT3G49307, AT3G49350, AT3G49520, AT3G49720, AT3G49770, AT3G49980, AT3G50123, AT3G50150, AT3G50230, AT3G50270, AT3G50280, AT3G50420, AT3G50560, AT3G50651, AT3G50665, AT3G50690, AT3G50695, AT3G50900, AT3G51057, AT3G51075, AT3G51090, AT3G51130, AT3G51325, AT3G51360, AT3G51390,
AT3G51410, AT3G51440, AT3G51450, AT3G51700, AT3G51870, AT3G51930, AT3G51980, AT3G51990, AT3G52240, AT3G52320, AT3G52440, AT3G52920, AT3G52980, AT3G53190, AT3G53270, AT3G53640, AT3G53840, AT3G53940, AT3G54100, AT3G54120, AT3G54150, AT3G54200, AT3G54240, AT3G54390, AT3G54680,
AT3G54780, AT3G54790, AT3G55180, AT3G55240, AT3G55410, AT3G55665, AT3G55710, AT3G55890, AT3G56030, AT3G56060, AT3G56140, AT3G56230, AT3G56250, AT3G56270, AT3G56275, AT3G56330, AT3G56350, AT3G56360, AT3G56880, AT3G57010, AT3G57280, AT3G57310, AT3G57440, AT3G57540, AT3G57700,
AT3G57710, AT3G57720, AT3G57780, AT3G57810, AT3G57950, AT3G57980, AT3G58020, AT3G58130, AT3G58193, AT3G58210, AT3G58250, AT3G58310, AT3G58410, AT3G58430, AT3G58450, AT3G58640, AT3G58820, AT3G58877, AT3G58930, AT3G59000, AT3G59110, AT3G59120, AT3G59240, AT3G59260, AT3G59270,
AT3G59300, AT3G59580, AT3G59910, AT3G60040, AT3G60110, AT3G60180, AT3G60318, AT3G60450, AT3G60670, AT3G60690, AT3G60700, AT3G60710, AT3G60750, AT3G60910, AT3G60966, AT3G61035, AT3G61185, AT3G61290, AT3G61560, AT3G61700, AT3G61840, AT3G61900, AT3G61930, AT3G62010, AT3G62060,
AT3G62097, AT3G62180, AT3G62570, AT3G62590, AT3G62640, AT3G62650, AT3G62820, AT3G62950, AT3G63006, AT3G63240, AT3G63290, AT4G00090, AT4G00200, AT4G00250, AT4G00300, AT4G00467, AT4G00560, AT4G00700, AT4G00750, AT4G00870, AT4G00895, AT4G00920, AT4G00940, AT4G00975, AT4G01000,
AT4G01023, AT4G01110, AT4G01130, AT4G01140, AT4G01150, AT4G01230, AT4G01380, AT4G01575, AT4G01670, AT4G01930, AT4G01960, AT4G01985, AT4G02120, AT4G02190, AT4G02320, AT4G02465, AT4G02880, AT4G03030, AT4G03290, AT4G03965, AT4G04690, AT4G04957, AT4G05240, AT4G05265, AT4G05380,
AT4G05495, AT4G05540, AT4G06654, AT4G06700, AT4G07332, AT4G08695, AT4G08740, AT4G08871, AT4G09100, AT4G09300, AT4G09450, AT4G09630, AT4G09647, AT4G09745, AT4G09965, AT4G10400, AT4G10500, AT4G10507, AT4G10720, AT4G10955, AT4G10980, AT4G11175, AT4G11290, AT4G11350, AT4G11540,
AT4G11570, AT4G11730, AT4G11745, AT4G11800, AT4G11860, AT4G11910, AT4G11950, AT4G12010, AT4G12160, AT4G12280, AT4G12423, AT4G12580, AT4G12735, AT4G12950, AT4G13040, AT4G13070, AT4G13110, AT4G13180, AT4G13500, AT4G13968, AT4G14135, AT4G14260, AT4G14280, AT4G14345, AT4G14368,
AT4G14480, AT4G14620, AT4G14622, AT4G14650, AT4G14743, AT4G14780, AT4G15040, AT4G15242, AT4G15270, AT4G15450, AT4G15590, AT4G15610, AT4G15680, AT4G15740, AT4G15755, AT4G15955, AT4G16146, AT4G16165, AT4G16190, AT4G16220, AT4G16460, AT4G16500, AT4G16640, AT4G16650, AT4G16680

Transcription factor: NAP (AT1G69490)
